Organism: Caenorhabditis elegans
Source: WormEnrichr library GO Cellular Component AutoRIF Predicted zscore
Set type: genes predicted for the term from their co-expression with genes already linked to it

Genes (200):
jmjd-4, K09D9.12, tebp-2, unc-26, dna-2, met-2, vps-15, let-99, F41H10.3, mre-11, attf-3, klp-19, cls-2, M03C11.3, dcap-2, hmp-2, C27F2.7, let-765, K12D12.5, C09D4.4, Y77E11A.7, tat-3, maph-1.3, K06B9.4, pqn-59,
tbcd-1, kin-4, sas-1, heri-1, hum-2, ints-1, lat-1, rmh-1, morc-1, sep-1, nte-1, ints-2, athp-1, rig-4, magu-1, sel-5, set-16, cmtr-1, apr-1, wnk-1, hecd-1, tbc-9, npp-6, F56C9.10, snf-6,
klp-18, taf-2, nefr-1, mrck-1, set-9, atl-1, apc-17, hrde-1, B0511.12, rod-1, klp-16, hcp-2, lex-1, npp-10, zyg-9, apc-1, H05L14.2, msh-6, viln-1, mep-1, prp-8, rsa-2, polq-1, emb-5, R119.1,
sin-3, atm-1, ZK688.5, cip-2A, lst-6, herd-1, dip-2, puf-10, T24B8.7, duo-1, C32D5.10, pole-1, maco-1, nhl-2, Y48G1C.8, dog-1, unc-71, vps-50, D1044.6, smc-3, slmp-1, top-2, pis-1, M04F3.5, F01G4.4,
scc-2, C28A5.2, smgl-2, ekl-6, him-1, maph-1.2, Y75B8A.13, taf-1, hrpu-1, nos-1, rrf-3, Y35H6.3, phka-1, chk-2, bltp-2, ama-1, smc-6, smc-4, wrn-1, F26F2.7, rin-1, scc-3, sinh-1, dcaf-1, dock-11,
par-4, sax-7, lin-13, pid-5, rskn-1, lin-49, mel-28, gap-3, ubr-4, egg-6, F23H11.2, ani-1, cin-4, gcn-2, mask-1, vab-1, scc-1, let-711, mip-2, ztf-20, npp-3, ssl-1, isw-1, egl-27, ekl-7,
efa-6, prg-1, let-363, ppm-1.D, F09E5.10, snrp-200, srgp-1, lin-5, trr-1, ubr-5, npp-21, phkb-1, npp-14, ptc-1, glp-1, tra-2, lrg-1, clk-2, ceh-44, M01B12.4, klp-15, F54B3.1, klp-7, citk-2, fnip-2,
K05C4.4, W04A8.6, cnk-1, hcp-1, C50F2.2, rtel-1, pqn-87, klp-10, arid-1, eel-1, nmy-2, Y79H2A.3, rbc-2, lin-36, unc-40, egg-5, dgk-4, Y53F4B.9, par-3, Y50D7A.8, gsox-1, gex-3, egg-4, icp-1, ecps-1

Gene list: microtubule end (GO:1990752)
